Organism: Homo sapiens
Source: Human Protein Atlas

Genes (5):
CYP1B1 FOXC1 FOXE3 PAX6 PITX2

Gene class: Peters anomaly
